Structure: allantois mesenchyme
Species: Mus musculus
Database: Alliance of Genome Resources curated wild-type expression
Identifier: EMAPA:16264
Parent terms: is a extraembryonic mesenchyme; part of allantois
Aspect: anatomical structure

Genes expressed here (16):
- Acta2 (actin alpha 2, smooth muscle, aorta): (TS15, immunohistochemistry) PMID:8905017
- Aldh1a2 (aldehyde dehydrogenase family 1, subfamily A2): (TS13, RNA in situ) PMID:9106168; (TS14, immunohistochemistry) PMID:10570467; 1 more
- Bmp2 (bone morphogenetic protein 2): (TS12, RNA in situ) PMID:8898212
- Cd34 (CD34 antigen): (TS14, RNA in situ) PMID:9310481
- Dppa3 (developmental pluripotency-associated 3): (TS12, immunohistochemistry) PMID:28322735; (TS13, immunohistochemistry) PMID:28322735
- Foxf1 (forkhead box F1): (TS12, RNA in situ) PMID:11124112
- Hoxa10 (homeobox A10): (TS13, RNA in situ) PMID:1358593
- Hoxa11 (homeobox A11): (TS13, RNA in situ) PMID:1358593
- Hoxd10 (homeobox D10): (TS13, RNA in situ) PMID:1358593
- Kdr (kinase insert domain protein receptor): (TS15, RNA in situ) PMID:11044407; (TS12, immunohistochemistry) PMID:9778509
- Limk1 (LIM domain kinase 1): (TS12, RNA in situ) PMID:8541208
- Mest (mesoderm specific transcript): (TS13, RNA in situ)
- Mixl1 (Mix paired-like homeobox): (TS13, immunohistochemistry) PMID:28322735
- Pou5f1 (POU domain, class 5, transcription factor 1): (TS12, immunohistochemistry) PMID:28322735
- T (brachyury, T-box transcription factor T): (TS13, immunohistochemistry) PMID:28322735
- Twist1 (twist basic helix-loop-helix transcription factor 1): (TS14, RNA in situ) PMID:7734393; (TS13, RNA in situ) PMID:7734393
